Gene list: PMC6402526-aging-11-101823-s010.xlsx-down In AP-Unnamed 8
Species: Homo sapiens
Database: Enrichr library Rummagene signatures
Study: PMC6402526
Set type: gene sets mined from supplementary tables of open-access papers
Resource: https://rummagene.com/

Labelled down (740):
OR8B3, CRELD1, DUT, LRRC27, MITF, PSMD12, SEPTIN4, KRTAP10-8, RNF146, TMC7, NRXN2, TSLIG3B, SCX, PALM3, ADD1, TMEM150C, SPATA31A5, CKMT1A, CD6, USP34, FZD7, KRTAP5-7, GLIS1, MTSS2, DDR1,
PPP2R1B, ZNF185, LINGO4, PRR22, ETS2, TTLL3, PIP5K1A, NGLY1, NFATC4, POU2F3, SDHC, FUBP3, POM121B, ADAM17, KRT6C, MADCAM1, MTUS1, NUP188, BACE1, PLPP7, POU5F1B, FOXN4, RSPH6A, NEU4, PTPN6,
KRTAP10-11, SLC8A3, SPACDR, DMKN, RREB1, SMAP1, RAP1GAP, RFC3, HAAO, NOMO2, TGFB2, SPRR2B, ALOX15B, CCT2, SPRR2A, RPL13A, ZNF558, MEF2C, SOX12, IRAK2, KRTAP2-4, BARHL1, MISP, MINDY1, GIGYF2,
MVB12B, RPL7A, ABHD14B, PATE3, NPM2, PDP1, SSX3, KBTBD13, AFAP1L2, CD300LG, CYP2W1, GSPT1, ZDHHC18, IGFL4, KRTAP5-2, UGT2B4, ACOXL, KDM5C, BAZ2A, FAM43A, LENG9, MTX3, NIBAN2, CLEC3B, CTSE,
SMO, SLC35G6, GLYR1, KRTAP2-1, RFPL3, TRAFD1, NIT1, TMEM151B, ZGPAT, ABCC3, FOXK1, NWD1, AMMECR1L, OGFOD2, SSX1, LCAT, NHLH1, C4A, METAP2, ADGRE2, KRTAP10-5, SYN1, SIGLEC5, CCDC27, PPP1R18,
CSTA, FOXP3, PRSS33, PEX19, MED19, LTK, SCARB1, ZNF319, DAZAP2, NBEAL2, TMEM17, MCF2, CRHR2, UGT2B15, XPC, MC5R, ASGR2, POM121L2, NOS1AP, CFHR2, MANEAL, SSX6P, ZDHHC8, GPR88, RIMS2,
SPATA31C1, BORCS8-MEF2B, PAPSS2, CASP2, WBP1L, MYH11, GPR156, TMEM236, PUDP, SLX4IP, MON1A, KRT4, PCDHAC1, APBB3, LHX1, CDC14C, KLKB1, IQCJ, PRKAB1, MUC4, ISY1-RAB43, TMEM121B, SLC6A15, NPY, HEPACAM2,
FAM3A, IP6K2, MTO1, MATCAP2, BCAR1, TMEM52B, SACK1A, UNC79, CNOT1, KRTAP5-10, NRBP1, BRCA1, CHAT, RBM24, PPARD, MSANTD3-TMEFF1, LCE3E, UGT2B17, OR6K2, RD3, DEFB118, ST13P4, VEGFB, CDC14A, PRICKLE4,
RMND1, ITM2C, ACVR1C, REPS2, PSMB11, PKMYT1, ST13, PNPLA6, RFPL2, CA12, ARHGAP25, NFASC, SYT4, RBFOX2, GTPBP3, RFTN2, BYSL, TAL2, RARA, EIF4ENIF1, SPATA31A3, CAMK2B, SYPL1, CSHL1, VWA7,
TMEFF1, XKR5, PDE9A, GMNN, LYZL4, ZC3H13, CLMN, RALGPS1, KLHL5, RAD51AP2, ALG13, CD180, UBA3, LMLN, SHC1, TFAP2A, GABRB3, CPN1, PTPRA, OR2T1, CCDC61, DMP1, PAX7, ERC1, DLST,
KRT6A, ENSA, RASL12, FIP1L1, KIAA0319L, VIRMA, CSH2, FGD3, SCP2, HRC, SLC75A1, CD101, ATP1B3, MBD3L1, COL1A2, SLC41A1, SH2D6, S100A2, TEX15, HTR4, SLC37A4, FHIP1A, LCE3A, CCN4, SPATA31A7,
NAF1, PAFAH1B2, FAM86B1, MRC1, FAT2, SPN, UGT2B28, ARHGEF25, HBZ, SLC26A6, EPS8L3, MICA, PPP4R1, MICB, RASSF10, TOP3B, SIGIRR, CALD1, CT45A9, RFPL4AL1, SSX2B, MICALL1, SAE1, CT45A7, SORBS1,
ERMP1, SF3A1, PRDM2, KRTAP2-2, PRDM7, ETS1, LMTK1, SLC35G3, IRF7, RIMBP3C, KRTAP10-10, POM121C, ISY1, MTMR2, CHST1, SIX1, PML, KLHL25, PLEKHA8P1, KRTAP6-2, AGAP3, PEX10, TPRA1, IL17RE, SRPK3,
SPEM1, ARHGEF7, LCE3B, SIGLEC14, TEX28, AFG1L, NFIA, ATP6V0A1, FOXP4, B3GNT4, GNB4, SC5D, FAM86B2, PPAN-P2RY11, CPSF1, MARCHF8, AIF1, B3GNT9, BTC, SIRPB1, SYNRG, KRTAP2-3, MAZ, SORBS2, ENDOV,
SSX9P, MGAT4B, SEC14L2, BLNK, RAB34, CALB2, DPH5, FBXL14, KRT6B, ARHGAP23, EMP1, TAF5L, GRIA1, DCN, FOLH1, PRDM11, KRTAP10-2, NEUROG3, TREML4, HIRIP3, FZR1, PARL, DVL2, ENAH, INSC,
MT2A, LCE3D, FN1, ITPRIPL2, SHROOM1, ZSCAN30, ESM1, C4B, TMEM134, TRIM7, FAM3B, NR1I3, INTS11, MFSD12, CCK, HOXB6, HECW1, PLEKHN1, MGAT5B, NOMO1, RRP12, IGFL2, CRYBG2, VSIG10, OR14C36,
SSX4, RANGAP1, ATP12A, WEE1, ACAN, RPS10, CACNB4, SMR3B, ACO1, CT45A1, SSBP4, VWA3B, ABLIM3, LRRC14, MAP6, H2AC4, KRTAP10-3, ZDHHC3, OPRM1, GNPTAB, TNNT3, SLC52A3, TMEM38A, ZBTB22, PRKCSH,
PCDHA10, SSX7, PTPN5, CT45A5, NANOGP1, SLC18A3, KRTAP10-6, PGM2, PMFBP1, DYRK3, CT45A10, OR51E1, ABI3BP, SLC25A39, MYOG, TWIST2, CREBRF, OAS1, KLK13, DRD4, RRP1B, SCG5, RABEP2, BCL2L10, HS6ST2,
BRD9, MS4A12, TNNI2, MFAP2, CD84, SPRR2E, SUV39H2, LNP1, SYN3, PAPPA2, PHF21B, C4B_2, MXRA7, HOPX, TMEM44, TMEM18, KRTAP10-12, GLOD4, JMJD6, CREB5, UGT2B10, FANCC, TICAM1, SLC35G5, KANSL1,
NANOG, BLTP1, MT1X, RUNX1T1, ZG16B, ST14, AQP1, INPP4A, FXYD4, AIPL1, VSIG8, NUP58, ZNF557, SLC25A45, GFRA2, RFPL1, FBXO7, ANTXR1, CD200, SLC66A2, DCLRE1B, KAT2B, PHACTR3, CT45A3, FTMT,
COL13A1, DIXDC1, GSG1, POM121, GH2, MLANA, PIGQ, ST13P5, CASR, LIMCH1, LCE3C, KLK12, MYCT1, PPAN, AXIN1, OR8B2, NPAS3, CELF3, KCNMB3, SMC4, RHOBTB1, SMCO4, ARFIP1, RIMBP3B, SSX2,
DNMT3A, ABHD14A, GSX2, TBXA2R, MRAP2, CCR9, UGT2B11, WDR91, SH3KBP1, CCDC190, ATP10B, TMEM202, CT45A6, POU2F2, SSX4B, ASB10, HDHD5, SLC9B1, NEIL2, KCTD10, ADGRE5, SCAMP4, SYT8, NR4A3, ARRB1,
ZNF628, IL17A, EIF3F, CDC14B, GFM1, DCTN1, PLOD3, OXSM, ATP5MC2, HAGHL, PDE4A, GHRL, FOLH1B, SLC13A2, CMTM5, BCDIN3D, IL17C, DENND1A, ZNF692, GALP, SPRR2F, SOCS5, RFPL4A, DKK1, CKMT1B,
TMEM220, UGT2B7, EPS15L1, STK11IP, STRA6, IL1RAP, SPATA31A1, SPATA31C2, FABP6, ADAMTSL5, LSM4, AIDA, THSD4, SSX5, F7, CT45A8, TACC2, SRPX, SNCAIP, DOLK, LGALS4, PPP4R3B, SPATA31A6, ANGPTL3, DNM1,
SPECC1, CCNB1IP1, SH3BGR, LMNTD1, DPYSL3, KIF21B, NABP2, SIRPG, EHD2, RUFY3, KRTAP4-1, LRRC10, DPPA2, NFIB, FBXO2, DNAJB5, ENTREP3, SCNN1A, TSPEAR, NANOGP8, NOMO3, ATP1A4, SLC35G4, CEP72, ZNF367,
SLC6A17, UPF3A, KANK1, ABI1, PM20D1, DAXX, FAM117A, IGSF1, CIZ1, MAGEC2, ACLY, STIP1, DUSP26, PLEKHA8, ADGRG2, GP1BA, KRTAP6-1, JUP, PLD6, ADAD2, GH1, CFHR1, NODAL, GLRB, KRTAP6-3,
RIMBP3, BUB1, KDM6B, PRDM9, KCTD9, LMBR1L, APOF, TELO2, GAREM2, SPRR2D, DDOST, STXBP1, KCNMB2, GRIK2, BIN1, HLTF, PCSK1N, ABAT, PGD, PNPLA1, CADM3, OTUD4, UBA5, MPP4, SLC12A4,
KRTAP10-9, KCNIP4, KRTAP10-4, CD320, MBNL1, SPRR2G, SPDYE4, SLF1, PLPP1, MOB3B, POU5F1, GSDMD, TXNRD1, HDAC9, CPNE8, FKBPL, PITX2, ADGRG6, P2RX2, SP7, DSN1, CCDC166, PGAM5, IMPG2, SLC12A5,
XPO4, ATG16L1, PTF1A, RHBDD2, IFFO1, ZNF703, SPATA31E1, MBD6, TCP11, RFC5, SPRR4, CALCR, EEF2KMT, CT45A2, ECD, RAB33B, KRTAP10-1, MGAT5, EGR4, SLC1A7, IGFL3, LENEP, CNBD2, MR1, TMEM120A,
KCTD2, H2AC8, SYNGR3, NRL, SSX8P, PEX6, DNAJC14, CSH1, CBFA2T2, TGFB1I1, YARS2, CHADL, PLCH2, NKX2-1, MEF2B
